Organism: Homo sapiens
Source: Probes & Drugs

Targets (5):
- GRIN2A (glutamate ionotropic receptor NMDA type subunit 2A): cellular pActivity 5.01
- GRIN2B (glutamate ionotropic receptor NMDA type subunit 2B): cellular pActivity 5.03
- GRIN2C (glutamate ionotropic receptor NMDA type subunit 2C): cellular pActivity 4.82
- GRIN2D (glutamate ionotropic receptor NMDA type subunit 2D): cellular pActivity 5.0
- YOPH: biochemical pActivity 4.75

Compound: UBP551
